Ta, Intestine
Mus musculus, singleCellBase

Subtypes: TA
Papers: Ketone body signaling mediates intestinal stem cell homeostasis and adaptation to diet
Tissue: Intestine

Markers, PMID 31442404 (5):
Ube2c, Hmgb2, Top2a, Birc5, Mki67
